Organism: Homo sapiens
Source: Enrichr library Rummagene signatures
Set type: gene sets mined from supplementary tables of open-access papers
Resource: https://rummagene.com/

Labelled down (1488):
PATL1, BLTP1, PHF11, P2RX7, GPR35, CATSPERG, SLC50A1, AIM2, PABIR3, CCZ1B, SLC8A3, DYM, TAGLN2, KMT5C, PYHIN1, MAP2K6, PFKP, CHST3, FBXO7, S100A11, RIN2, GRB10, TMCC2, FPGS, ST3GAL4,
BRD7, NEURL3, CSF2RB, UBE2E1, ABI1, SEPHS2, SCYL3, GMPR, LRRC37A3, ADAR, SSTR2, DUSP5, EIF4E3, CLASP1, EXTL2, TTC39A, PMEPA1, NEDD4L, EXOC3L1, EPB41L5, TJP1, CXCL11, CCM2, IRF1, ELK1,
GALNT18, RNF24, APOBEC3H, ELK3, H3-3A, WDR19, GABBR1, RXFP1, NUB1, UBE2E2, GCA, RAB38, PNRC1, RSU1, SESN2, SLC6A12, FAM167A, CHKB, WASL, RAB10, ATP6V1G1, MLX, PSMB9, SP140L, LYRM4,
CDYL, GNB1, ICAM1, WNT4, HSCB, GUCY1A1, PARP14, TRANK1, KIR2DP1, PNPT1, RIN1, PHLDA2, CDK17, PPP1R18, RILPL2, CASP7, TANK, BMP1, BCL9L, CYP7A1, LLGL1, RALGDS, DHTKD1, TLCD1, PALM2AKAP2,
HECW2, ZRSR2, NFE2L3, SPRY4, SDC4, GPR157, FOXP1, KIAA0040, MCMBP, SIPA1L3, ADGRG2, SCN9A, DDB2, RAB3GAP1, TSC22D2, AURKC, FBXO25, STAU1, GBP3, PPP1R11, AP1S3, WDR45, DCBLD1, SOCS2, MED30,
DMTN, SYT2, MIA3, KIAA1671, C1S, AP1AR, ALOX15B, ARF6, CTNNBL1, DHX58, ASS1, CYP1B1, IL4R, NQO2, NCF1C, CA13, TPRA1, NCS1, RIC8B, TRIM21, SCAPER, MED13L, USP41P, AKAP7, TBATA,
AKNA, STK24, SCUBE2, MNDA, MTHFD1L, SOD2, CALCOCO2, STK39, NUDT16, ZFYVE19, RUNX1, PRKAG2, RNF144A, CFLAR, APOL6, IL11RA, YWHAH, TNFSF13B, ABCG1, MKRN4P, SAV1, SMG7, TNFSF12-TNFSF13, EPSTI1, SYNPO2,
RASGRP2, DNAJB6, RPS6KA4, ZNF341, MKNK2, HERPUD2, TDRD7, CREB3L1, MSS51, ANXA6, BLVRA, HINT3, CHRNB1, ZDHHC9, CAPN2, UBP1, IGSF8, CPNE2, RARG, TTL, VMA22, SMAD7, TNFSF12, PATL2, ECHDC3,
DTNB, TMEM268, XIAP, VPS9D1, NAPA, MEFV, GALNT2, BEX4, CHRFAM7A, PLAC8, FNDC3A, RPGRIP1, KIR2DS3, EDARADD, VSIG10L, NLGN2, PCK2, OAF, PEDS1, SMCO2, APOL2, ANO9, MMP25, STC2, LAMB1,
FZD9, LAMA5, KANK2, TLR7, ITIH4, SHF, PSME1, PRPSAP1, CACNA2D2, CTDSP2, ATOX1, PSMA4, CD44, FAM76B, UBE2Z, CMYA5, SVBP, RNF11, TMEM106A, MAT2B, PARP10, IDO2, CD47, CBR3, VRK2,
POGLUT3, GPRC5B, PLEKHG6, KHNYN, TNFAIP6, CRISPLD2, ZBP1, KIR3DL2, OXTR, STX5, SLC66A2, SZRD1, FOXF1, IL15RA, SLC37A3, EHBP1, PDZD2, SPATC1, SELENOO, B3GALT4, DCPS, ARMH3, MEAF6, MX2, RAB5B,
DYNC1LI1, ULK1, RDH14, ATG3, TFEB, RIPK2, SERPING1, STK3, APOO, N4BP1, CCDC17, ZBTB32, SYNPO, HEXD, IL1RN, TLE4, NFIX, NBL1, PTEN, CGAS, THAP11, ANXA7, NANS, CTPS2, LAG3,
SNX20, TUBGCP3, FAM220A, AHRR, RILP, TMEM219, SLC37A1, CLEC2D, GIMAP4, PDRG1, RFTN1, ADPRS, KIR3DL1, HYLS1, WDR31, PXYLP1, BATF2, POPDC2, CDC42EP2, ZC3H12A, DISC1, RNF31, JUNB, AK3, DNPEP,
UBE2Q1, PAX5, PPA1, CDC14A, KIR2DS2, BRD3, ERICH1, GBP7, HDAC6, LYRM1, IFITM2, CDC42BPA, KLF2, TEAD2, MMAA, DUSP2, TAP1, KIR2DS4, TKTL1, CAVIN3, CCDC24, SGF29, TBC1D22B, KCNH3, RSAD2,
YY1, RHOH, BAMBI, GPX8, TMPRSS13, EEIG1, SERPINB1, NGFR, BLTP3A, IRF7, PHF21A, CASP4, CASZ1, PLEKHN1, MKRN1, RGS3, MAPKAPK2, ARMC9, LATS2, CHCHD6, NFKBIA, CEP112, TNFRSF9, MYPOP, TNFRSF14,
DOK4, STARD5, IGSF3, CACNB3, GTPBP2, AQP9, MX1, SQOR, RAB11FIP3, NANOS1, DAPP1, ACTR1B, ABCA9, KAT2B, CSRNP1, CBX4, SSB, ARL4D, LYN, PEDS1-UBE2V1, GABPB1, DUSP15, ACKR3, RNF14, CYLD,
FXYD6, TRIM11, ASAP2, IRF2, ZFP64, RIPOR2, PNKD, IGF2BP1, NOL4L, SAP18, PIWIL4, DSG2, RMC1, BHLHE40, FNDC4, TBC1D31, CDH5, CEBPB, CD226, ZNF800, RBM43, SINHCAF, AMER1, ZNF618, ASTL,
IDNK, KLC2, PIPOX, CMPK2, GCGR, OAS1, BATF3, SERPINB9, SEMA4D, HELZ2, CERS4, IL27, SMTNL1, WFDC2, CIZ1, MLKL, IFRD1, STAT1, EHD2, PPP2R2A, ABTB2, PKN3, BBC3, CCDC69, KCNN1,
SMS, SMYD2, C1R, SLC38A5, ALDH2, TICAM1, ZBTB38, PLEKHS1, NEK7, NT5C3A, KLF4, CBLN3, SLC43A3, CXCL10, IRF6, DENND3, SUMO2, PLAGL1, HEBP2, LRRC43, FAM111A, CRACDL, STAT6, PERM1, PGAP1,
FAM135A, PRRG4, SIGIRR, DAB2IP, SEMA3D, ATXN7, ZNF511, BSPRY, CHAC1, BCL2, NOD1, GBP1, SLC35D2, XKR8, NATD1, ADCY9, IQSEC2, SNAPIN, MAP4K4, POGK, MCAM, FBXL8, CEP120, TCEANC2, OR52N4,
RBM22, PCNX1, HGD, RABGAP1L, DDX60, IRF9, NOD2, RGS11, GALT, TRIM25, TIPARP, IL12B, SLAMF1, TRIM8, OPTN, CEP19, IFI27L1, STAT5A, NEUROG3, APLF, HSD17B3, IFITM3, SFI1, CNTN2, STX11,
FEM1C, MICALL1, FXYD6P3, STK40, ITGA1, TLK2, DNAAF1, SYN1, KDSR, IFIT1B, IL10, IL7, FAM219A, CCNYL1, WASHC2A, DPYSL2, PIGV, BEGAIN, RHOF, LGALS3BP, BMPR2, REC8, CCR7, SLC26A9, LEF1,
ZFAND4, SMARCAL1, BRI3, STIMATE, TIRAP, TSC22D3, RCSD1, DDHD1, PPM1K, CDC42EP4, NFU1, SLC25A43, CASP5, CR1L, OASL, PLSCR4, NUPR1, TUBE1, SRC, CRIP1, TIPRL, DEDD, FLOT2, RAB3IP, LACTB,
PIEZO2, ZRSR2P1, EIF2AK2, PAIP1, HCN3, MAP3K11, IFI44, STAMBPL1, NOCT, PRSS27, MAPKAPK5, WARS1, CASP1, PTPRS, EZR, GCH1, REEP1, IKBKB, IRF8, SIGLECL1, SPAG1, IGFBP4, BCL2L14, PLIN5, TNRC6C,
BAIAP2L1, STOML1, PAOX, VPS26C, GOLPH3L, L3MBTL4, HESX1, KLF5, CEBPG, ZBTB8A, MRGBP, MRPL9, TRIM36, GTF3A, NKG7, RNF114, IRF2BP2, GTPBP1, PRICKLE4, LSS, RERE, TNFSF10, TRIB3, COQ8A, RAC1,
FAM124A, CNTLN, RBBP6, SNX3, PCMT1, MCUB, CSNK2A3, CCL5, CNP, MAX, MESP1, AGRN, OSBPL5, RAB8A, POLB, UNC93B1, DCLK3, HIRA, RNF115, RELA, IFIT1, MARCHF9, IFI27L2, ILDR1, FBXO32,
FNBP1, RANBP3L, B4GALT4, ARHGEF11, YEATS2, GALNT3, ZNF436, STAT2, S1PR1, BCAN, HAPLN3, PARP12, ZNF821, NHLRC4, PMAIP1, MBD2, CHRNA7, BATF, RB1, EYA4, ASNS, CNTNAP1, GLRX, ZC3H3, RAB21,
EIF4EBP1, SH3KBP1, TMEM171, JOSD1, TMEM139, ASPHD2, MT2A, HK2, NR1D1, LIMS2, LRRC37A, CHTOP, MTRFR, SLFN12L, CLIC4, DENND1A, VEZF1, IFI27, GAB2, CXCL9, ZNF251, NLRC5, PTP4A3, UBALD2, UBE2L3,
TNK2, BTN2A3P, CNDP2, CCL8, XPNPEP1, PMP22, TRIM56, CYB561, ABCC2, LRRFIP2, MYO10, ZBTB42, PSPH, GCNT4, SPTLC2, ETHE1, NIBAN1, MRPS18A, P2RY6, IFI35, COMMD1, TAF8, LIX1L, CDC73, SMIM3,
ADD1, GRINA, ALDH1L2, CKB, KIR2DS1, FAM220BP, UBE2L5, YWHAE, LAMP3, FLT4, VAV2, ANXA2R, PDGFRL, AZIN2, ARID3A, ALAD, IFITM1, SORBS3, SMARCA1, SPHK1, PSMB2, TBC1D9, CARMIL2, BAG1, ITPR3,
KIR2DL3, ARID5A, CABLES2, TTC38, LRG1, BTK, DAPK1, CFB, ENTPD5, ARRDC1, SLCO4A1, BCL3, WNT5B, AIDA, ISOC1, KCTD3, ABHD12, RNF220, TPM3, RAB3D, IGF2BP3, FBN1, TTC39C, RMI2, NTNG2,
CIB2, MRTFA, ATF4, JAK2, HSD11B2, ZNFX1, MVB12B, MSL3, PROCA1, CSTF3, CHP1, PANK2, CASTOR1, USP24, SP140, PRKD2, LONRF1, SETBP1, TAF1A, MCL1, SYDE1, MBNL1, PROSER1, SRSF4, EHMT2,
PLEKHA4, TRIM14, N4BP2L1, GPR17, SP110, ANKRD22, STX3, LYSMD2, FSTL3, ITGA10, ZNF688, PPP1R15A, CHN1, TARS1, MYO7B, EPHB2, MIIP, CXCR3, CYRIA, IL17RD, RBX1, GOLPH3, IGF2, CCL19, KCNG2,
PTPRA, GADD45A, NCOA1, LGALS3, SLC1A5, TAP2, CHIC2, AKR1B1, DDX59, WSB1, KIR2DL4, HERC6, PSD, SHE, ISG20, KSR1, UPP1, TRIP10, ITPKA, IL20RB, IFIH1, VPS72, BMAL2, GTF2E2, CRLF2,
WBP2, PIK3CD, HCK, TXN, UBXN2A, RAB8B, HIVEP1, UBE2R2, VIM, RTCB, ECE1, NFE2L1, INSYN1, GSDMD, HABP4, UVRAG, LIMK2, TCEA1, SAT1, MYO1G, SNN, PARP9, RTN4RL1, CDC42SE1, ZNF496,
MNT, NMI, PHF2, PLSCR1, FKBP1B, FGD2, WASHC2C, SMARCD1, STOM, NTN1, IRAK3, BAZ1A, LRP4, CAVIN4, TNFAIP1, MOCOS, IL31RA, SAP30L, IDO1, LDAF1, IGDCC4, LRRC37A2, FAM217B, GADD45B, BMF,
LTA, MLLT10, CCZ1, TRAM2, STPG1, MRPL16, DYRK3, NECTIN3, PREX2, SEMA6B, SNX21, USP18, KCNS3, COLQ, STAT3, CD40, IFIT2, LCMT1, INTS12, WDR45B, MASTL, GSTM4, BCL2L13, CCNDBP1, GGPS1,
MICA, STX17, PSTPIP2, GPT2, MFHAS1, SIM2, FBXO6, ARHGAP21, PIM2, TBX19, DHRS13, GNG10, TANC1, B4GALT5, LMO4, TMSB10, HPF1, AMOTL2, MT1X, SLCO5A1, STAP1, ATXN7L1, PLAGL2, GSK3B, DCP1A,
HSPBAP1, TTLL1, PREX1, LBH, SMCO4, ARMCX1, HSBP1L1, NECAP2, DYNLT1, LSM2, ACBD5, ARPC5, ARL6IP6, COMMD7, MAPK11, MTHFD2, H3-5, CARM1, TMEM54, AZI2, TMEM170A, RNF19B, ARAP2, MUC1, UTS2R,
KIR3DP1, INPP5D, KRAS, HES1, LAP3, EXOC3L4, ETV6, OSR2, SNX33, SEMA4C, PSMB8, FAM117A, RAB2B, TRIM35, NTHL1, PRPF3, SMURF1, PRR12, USP38, APOL1, KDM1B, EIF2S2, USP33, MAP3K8, NADK,
GPR31, SLITRK5, PIK3R3, PLEKHG3, TYRO3, CIITA, MRPL49, CERCAM, LSM6, CCSER2, RASSF4, SPATS2L, PRKY, PRSS23, ZNF25, ARHGAP27, USP6NL, CHMP5, NECTIN2, GCKR, PPP1R3D, HSPA12A, RAB43, AGPAT3, SEMA3F,
FGD3, RNF217, WRAP73, PDZD4, SIAH2, SNX7, HSH2D, CDC14C, TUBB, CCNB1, SLC31A2, BLZF1, CDC14B, SHFL, PTPRU, GPR68, UNC5C, MYLIP, CCNYL2, BTN2A2, TRADD, KLF7, PAIP2B, LHFPL6, NARF,
SEPTIN11, UBR4, TCF7L1, KIAA1191, TMEM266, LSMEM1, BIRC8, RPS6KC1, NYAP1, TM4SF1, STX16, ANKRD33B, QTMAN, SP100, PXDC1, PSAT1, SRGAP2, FZD4, PPM1F, LPAR3, GGT5, USP25, HIVEP2, CSNK2A1, SERPINB2,
NCF1, RUNX3, RGL1, SNX27, AMPH, XIRP1, BAZ2A, TRAFD1, MSX1, PIM3, ARHGAP11A, CD274, RAB29, DYNLRB1, GIMAP6, PTK6, MYORG, PCGF5, CD80, CREB1, TRIM26, RAB33A, SLFN5, CHRM3, MIDEAS,
PLGRKT, CD86, TLE5, PCBP3, DAP, UBA7, RTP4, NHSL3, UBE2L6, RHOB, TNFSF9, IL1R1, SHMT2, RARRES1, NAPRT, LMNB1, STAP2, BPGM, SPATA18, PML, NME6, KATNAL1, FRAT1, TRIP4, NSL1,
EML2, DTNBP1, APOBEC3G, SCUBE3, SRP14, ATP10A, EFNA1, VSIG10, BTN2A1, CALHM6, PARD3, GCC1, S100A3, RHEBL1, GRK3, KIR2DS5, GAB4, KIR2DL5B, BASP1, SCARF1, BCL2A1, AGFG2, PPP3CC, XRN1, GRAMD1A,
APOBEC3D, PDGFA, PPTC7, PTPN2, GPC3, EXOC2, ULK2, NBN, KIR2DL1, CLCF1, NRSN2, PTK2B, ECPAS, GNG12, ACVR1B, HLA-DOB, HOPX, JUP, GBP5, ITGB8, TRIM69, HELB, PLEKHH1, CMTR1, BCL7C,
KIF27, IFI44L, UBE2F, PDE9A, PIM1, PDK3, CYB5A, STK4, SNAPC1, ORAI2, ZNF213, GRIK4, KLHL2, EREG, CLCN4, RIGI, MYLK3, POC1B, CD70, OTUD1, GRK5, HIP1R, CR1, WHRN, KIAA1958,
PTX3, TNIP3, KDM6A, ANXA4, DCK, SGCB, NEO1, KLF13, SLCO3A1, ISCU, HEATR9, TMEM229B, ANKRA2, GPR153, ASCL2, CUL1, HEG1, SIGLEC1, RAB9A, CALM1, NKAP, MICB, RASA3, PARP11, IL15,
CD7, SCLT1, MYL12A, ENTREP3, CXCR5, SPATA6, UNC13A, TRIM3, ANKLE2, PRDM8, XAF1, CYTH1, RRAGC, PKIG, MOV10, INPP4B, TMEM126B, CSRNP2, MED10, CBR1, GPRC5C, UNC5CL, HAX1, SMIM29, SASH1,
OGFRL1, COL5A3, FANCF, NDUFC1, CDKL1, ENTHD1, SLAMF7, MPRIP, GBP4, VAMP5, MCUR1, TOR3A, RAP2C, CDKN1B, CNOT8, ARHGAP22, NCF1B, BAK1, LRRC1, TNFAIP2, ODF2L, MARCHF5, ANKIB1, PI4K2B, APOBEC3B,
CCNYL3, TMEM150B, IL10RA, OGFR, BOC, NKD1, GTF2B, RNF4, IRF5, GLTP, BLOC1S3, RGS10, KIR3DL3, RFK, ABCA5, TNIK, ADAM19, KARS1, RBCK1, PIK3AP1, NUAK2, GRB2, SAMD9L, PLPBP, CYB5R3,
KLF12, DENND5A, ACSM5, NCCRP1, SAMD4A, PRRX1, NOTCH1, DTX2, CYP2J2, ISG15, PRXL2C, NREP, RIPK1, CREBRF, AARS1, CAVIN1, KDM2B, RALB, SOCS1, GARRE1, WASF2, THAP1, ARL8B, DUSP22, KCNQ3,
IL12A, SLC25A28, TLR8, CLVS1, SNPH, PPARA, GPR132, CDKN2D, TRAF3IP2, RHOG, CLEC1A, THBD, FAM177A1, ADAMTS5, RORB, LOXL2, OAS3, POLA2, MMP10, RFC2, MN1, TNIP1, RNF213, RAP1GAP2, S100A10,
GBP2, AKT3, GNB4, IRF4, DGKE, KIR3DS1, TMEM140, MAP1LC3A, MARCKS, SIGLEC24P, IFIT3, PARP16, FAM20A, OAS2, SH3BGRL2, IL23A, NEXN, SLC1A2, DNAJA1, ZNF267, NAMPT, CARS1, SLC22A5, KCNQ4, RFX3,
RUNX2, LTBR, ADA, STAT5B, SNX10, CDKN1A, RHBDF2, KIR2DL5A, MCOLN2, APOBEC3F, LPCAT1, BCL2L1, JAK3, DOCK4, PRKCH, MRPL40, RAD9A, SMARCD2, TCHH, GIMAP7, JADE2, CCL2, CD38, TJP2, SECTM1,
BCL6, ADAMTS7, SMAP2, CCR4, SH2D4A, L1CAM, EBF4, CHMP4B, CARMIL3, PRKRA, DTX3L, XPO6, TTC9C, SSH1, SNRNP27, BCL2L11, C1RL, TTC7B, CATSPERB, CISH, MYL12B, ZBTB18, PRKX, RAB12, GARIN1A,
NSUN7, DDIT4, KLF6, TSPAN9, FBXW4, CPNE1, ELF4, PHGDH, TNF, HIPK3, TMEM123, RUSC1, RUBCN, NTAN1, DRAM1, ANTXR2, EPS8L2, SLC41A1, FAM241A, SOCS3, ADM2, GPR161, CHMP4BP1, PDGFRA, FAS,
CDK7, TSPAN18, LGI3, RASSF3, MICOS10-NBL1, PRAF2, PSME2, ELMO2, PSMA6, TMEM47, CYBRD1, SLFN12, ZC3H12D, ZEB2, BTC, TAGAP, CAMK1D, ZNRF2, CST7, CACNA1A, SOS1, LRRC37B, RBM47, PATZ1, RAPSN,
TUBB2A, SH3PXD2B, PSMA2, KIR2DL2, TSPAN14, KLF9, KLHDC7B, ISLR, YAP1, TOR1B, PRRT2, SLC6A9, CACHD1

Set: PMC4907486-ppat.1005660.s014.xlsx-mock Vs WA314 6H down-Associated Gene Name
Study: PMC4907486
